# phosphatidylinositol-3-phosphate biosynthetic process

Organism: Schizosaccharomyces pombe
Source: Gene Ontology annotations
Aspect: biological process
Evidence codes: EXP inferred from experiment; IBA biological aspect of ancestor; IDA direct assay; IEA electronic annotation

The chemical reactions and pathways resulting in the formation of phosphatidylinositol-3-phosphate, a phosphatidylinositol monophosphate carrying the phosphate group at the 3-position.

Genes annotated directly (5):
- fig4 (inositol polyphosphate phosphatase): involved in, IEA
- pik3 (phosphatidylinositol 3-kinase Pik3): involved in, EXP PMID:15249580; IDA PMID:8719881; IBA
- syj1 (inositol-1,4,5-trisphosphate 5-phosphatase 1): involved in, IEA
- syj2 (inositol-1,4,5-trisphosphate 5-phosphatase 2): involved in, IEA
- vps38 (phophatidylinositol 3-kinase complex subunit Vps38): involved in, IBA

Complexes and other annotated entities (2):
- Phosphatidylinositol 3-kinase complex, class III, type I: involved in, IEA
- Phosphatidylinositol 3-kinase complex, class III, type II: involved in, IEA

Identifier: GO:0036092
Synonyms: phosphatidylinositol-3-phosphate anabolism; phosphatidylinositol-3-phosphate biosynthesis; phosphatidylinositol-3-phosphate formation; phosphatidylinositol-3-phosphate synthesis; PI(3)P biosynthesis; PtdIns3P biosynthesis
Parent terms: is a phosphatidylinositol phosphate biosynthetic process
